Organism: Saccharomyces cerevisiae S288C
Source: Saccharomyces Genome Database phenotype annotations

Genes whose perturbation gives this phenotype (2):
- VPS4 (AAA family ATPase VPS4): null, systematic mutation set PMID:17428789
- VPS36 (ESCRT-II subunit protein VPS36): null, systematic mutation set PMID:17428789

Phenotype: auxotrophy (ethanolamine)
Parent terms: is a auxotrophy
